Organism: Mus musculus
Source: Enrichr library Allen Brain Atlas
Set type: genes expressed above or below the brain average in a brain structure
Resource: http://www.brain-map.org/

Up-regulated or higher (301):
Xylt2, Dohh, Bbs4, Pfdn5, Th, Pigv, Itih3, Arhgap19, Gpc3, Eef1g, Anapc4, Tgds, Etfa, Sart1, Stag1, Efl1, Mef2a, Rgs16, Slc22a16, Frmpd2, Ddx20, Nhlrc2, Hrh3, Sh2d7, Crebzf,
Ate1, Ankrd34c, Ebpl, Rit2, Arhgap6, Ildr1, Ywhaq, Iqck, Pip4p1, Zdbf2, Adamts2, C2ORF88, Shisa9, Gdpd2, Axin2, Gjd4, Spag16, Il12a, Camk2d, Sult1c2, Abhd16b, Odad4, Fzd8, Ces5a, Zdhhc22,
Slc26a3, Zmynd19, ZNF23, Ipo9, Tmem200a, Tra2b, Col11a1, Tmem89, Gpr101, Cib3, Adam21, Tktl1, Oit3, Oprd1, Septin10, Ascl1, Akr1e1, Nup210, Hspa13, Prkch, RSPH3, Lif, Rcn1, Bdnf, Gli1,
C17ORF98, Cdc7, Tsr2, Scg2, Slc15a1, C17ORF74, Vapb, Hspg2, Marco, FAM127C, Rassf9, C17ORF80, Gc, Slitrk6, Lbr, Ak2, C22ORF23, Sirt4, Slc37a1, Cep295nl, Pyy, Nenf, Psme1, Grid2ip, Fgf16,
Rabl2, Fzd9, Ece2, Adam30, Ccdc82, Plekhg1, Mesd, Cib2, Ifitm3, Col15a1, Lrrc24, Dlgap5, Tdrd7, Eid2b, Thsd1, Asl, Pdxk, Spock1, Mast1, Tecta, Rab3c, Cdhr2, Pla2r1, Pam, Kcnh8,
Tlr9, Zfp639, Tmtc4, Gjb3, Rims2, Ifit1, Scrn1, KIAA1024L, Cyld, Dop1a, Ddc, Dpysl5, Wdr6, Sema4g, Col4a1, REG1B, Cep152, Tal2, Gys2, Ankrd23, Cbln4, Cubn, ZNF773, Ntng1, Sdhaf3,
Gpr153, Srsf3, Usp29, Tro, C15ORF26, Sik3, Farp1, Plekhb2, Evl, Dctn4, Tcf7l2, Ecel1, Tm4sf20, Glra3, B3gnt7, Atad5, Plcxd2, Pgk2, Galns, Cbln2, Calb2, Qrich2, Cpxcr1, Ppm1n, Magee2,
Cacng4, Akr7a5, Vgll1, Gatc, Ebf3, Ttc39a, Fam161a, Or14j1, Cit, Zcchc12, Pnma8b, Ngb, Klf6, Cacnb2, Adgrf5, Ids, Podxl2, Nox4, AW554918, Il6ra, Lrrc8b, Dcstamp, Fxyd7, Calb1, Carmil3,
CXORF65, Zfp428, Ube2e3, Hmx3, Ramp3, Klf2, Ddx39a, C9ORF142, C14ORF166, Fbxo10, Zmym3, Nxph1, Spen, Ptk6, Postn, Rad50, Sdc2, Chaf1b, Tm2d3, Gpkow, Slc1a6, Cybb, Ring1, Setdb1, Aspm,
Mall, Aknad1, Ctxn2, Rgs17, ZNF778, Dnai3, Rps8, Ttc19, F2r, Styxl2, Hoxb8, Ddx55, Spint2, Ehmt2, Ifi35, Cfap100, Cd99l2, Abhd8, Lipn, Sh3d19, Timd4, Gask1a, Irag1, Lcn8, Maob,
Pitx2, Lrtm2, Fgl1, Castor2, Cd83, Chst3, Dync2h1, Baiap3, Dpep2, Pcyt1a, Pgap1, Lef1, Alk, Rimklb, Pnoc, Fam50a, Scgb1a1, Mrgprd, Tmpo, Oprm1, Bank1, Pard6a, Myl9, Cspp1, Mboat7,
Mcrip1, Gabra4, Mtx2, Kremen2, Ddhd1, Lsm1, Tyrp1, Rasl11a, Mapk1ip1l, Ccndbp1, Prex1, Mmp20, Fcgr2b, Ret, Tubgcp5, Adcyap1, Phf20, Mlycd, Cnn2, Snx33, Slc29a1, Sash1, Pgrmc2, Polk, Erg,
Usp22

Down-regulated or lower (300):
Gypc, Ciita, Mmp8, Haus3, Vdr, Psmd9, Pros1, Dnai2, Dio3, Tg, Tgm1, Olfm4, Cd36, Apob, C1qtnf3, Itga6, CYP4A11, Nasp, Ikzf2, Gtsf1l, Tmem135, Tnfsf12, Pi15, Yrdc, Hao1,
Zfp770, Foxf1, Prss22, Stab2, Slc30a8, Gmppb, Mtmr9, Tmem213, Lpar5, Nup37, Prkca, Pgm5, Calr3, Mrpl46, Dhdh, Scamp2, Tmc5, Klhl20, Slurp1, Blzf1, Rpa3, Mad2l1, Tes, Pold3, Zfp296,
Arhgap9, C1ORF53, Pskh1, Baz1a, Zc3hc1, Krt20, Styk1, Ankar, Pggt1b, Lrrc1, C19ORF40, Diaph3, Or6b1, Grxcr2, Mob3c, Pebp4, Cd8a, Dusp29, Tmem37, Ampd1, Ush1c, Krt25, C1ORF112, Rbpms, Snx4,
Wdr59, Cby2, Pola2, Frem1, Mex3a, Acot9, Dhrs7, Lzts2, Cd300e, Acer3, Csrnp1, Slco5a1, Adamtsl5, Cln8, Dtwd1, Hdac1, Fam78a, C8b, C3, Rps18, Plec, Prss27, UGT2B7, Cav3, Tom1l1,
Pla2g2d, Ahdc1, Pin4, C12ORF42, Il23a, Phospho1, Bcl2l15, Phlda2, Tomm40, C16ORF93, LOC646862, Nfkbib, Nxn, Zfp800, SLC22A25, Enpep, Sh3bgrl, Adgrg7, Vsig1, Phtf1, Caln1, Dmrt2, Dchs1, Htr3b, Mthfd1l,
Evpl, Tlr3, Gpx6, Cnga1, Chlsn, Ppil6, Uba1, ZNF469, Gramd2a, Hoxd4, Rassf7, Duoxa2, Zbp1, Gdnf, Mob1b, Gnrh1, Rnf19a, Nup214, Klb, Itpripl1, Tst, Cd3d, Svil, Pdcd11, Bhmt,
S100a14, Dpp3, Miox, Tuft1, Alox12, Sctr, Ube2d2a, Ubac1, Mrgprx1, Chrac1, Ocstamp, Mzt1, Lclat1, Myct1, Arhgap10, Klhdc8b, Commd2, Klrg2, Gpbar1, Fbxo30, Crygb, Hspb2, Myo1f, Gpr18, Eci1,
Gtf2a1, Ufm1, Lrch4, Pfdn1, LOC728763, Mgam, Gphb5, Acsm4, Ddx46, Morc4, C1qtnf5, C1ORF162, Klk8, Mfsd8, Lrrc52, HLA-A, Zdhhc3, Hnf1b, Dpt, C17ORF59, Gpr152, Insrr, Thoc2, ZNF648, Zc3hav1,
C1ORF106, Mrpl24, Cdc45, Pgd, Srd5a2, Ccl22, C1ORF228, Trim60, Igfals, ZNF174, Ace2, C2ORF54, Alox12b, Cd70, Sec16b, Zbtb26, Slc2a8, Neu2, Zc3h18, Me2, Zfp14, Sirpb1a, Upk2, Manbal, Zng1,
Cpn1, B9d1, Or1l8, Smc6, Mov10l1, Irag2, Apoa2, Cntf, Zbtb35, Spef2, Ipp, Foxs1, Tmem140, Cfap184, Rcor1, Tktl2, Prdx6, Psmb8, Tppp2, Tbx19, Galnt4, Klhl15, Isl2, C8a, Vwa3b,
Septin6, Tgif2, Kcnk6, Ybx2, Trpc6, Gfra4, Nlrp6, Sf3b3, C1ORF115, Saxo2, Elp4, Nkain3, Cdh26, Syngr4, Pofut1, Gpr143, Ttc36, Arv1, Cps1, Edem2, Fgd4, Rbp7, Polr2g, Gpr174, Ribc1, Zan,
Cd209b, Exoc2, Grxcr1, Kdm2b, C11ORF86, Robo4, Gpr34, Txnl4a, Nppc, Taar2, Oxa1l, Cenpo, Adad1, Gna13, Igfn1, Ostf1, Mybphl, Vps13c, C3ORF62, Megf10, Ube2i, Rfx2, CXORF57, Abca12

Gene list: Subparafascicular nucleus, magnocellular part
